# xenobiotic glucuronidation

Organism: Homo sapiens
Source: Harmonizome dataset GO Biological Process Annotations 2015
Set type: biological process

The modification of a xenobiotic substance by the conjugation of glucuronic acid. The resultant glucuronosides are often much more water-soluble than the xenobiotic precursor, enabling efficient excretion. (Gene Ontology, GO_0052697)

Genes (9):
UGT1A10 UGT1A6 UGT1A1 UGT1A5 UGT1A3 UGT1A7 UGT1A8 UGT1A4 UGT1A9

Link: http://amigo.geneontology.org/amigo/term/GO:0052697
